RNU6-1 (Homo sapiens): relations recorded in curated interaction databases

RNU6-1 interacts with LARP7 (IntAct) [PMID 18281698]; METTL16 (BioGRID) [PMID 28525753]; PRPF3 (IntAct) [PMID 26161500]; RBM22 (BioGRID) [PMID 22246180]; SND1 (BioGRID) [PMID 17632523]; SNORA33 (IntAct) [PMID 27184079]; SNORD13 (IntAct) [PMID 27184079]; USB1 (BioGRID) [PMID 23022480]; ZMYND11 (BioGRID) [PMID 25263594].